# P35226 (part 7 of 11)

Organism: Homo sapiens
Source: GTRD 20.06
Method: at least one ChIP-seq meta-cluster of the factor in the promoter, -1000 to +100 bp from the transcription start site

Bound genes, continued:
RBPJL, GAB4, ENSG00000233885, HMMR, SCN8A, GTF2A1, ENSG00000215288, PDCD4, RCAN3, CKMT2, RSPH14, PHF1, FAM170B, ZNF718, AC008278.1, ATG9A, TTLL4, HMGCL, TRAF3IP3, MID1, S1PR1, LRRC7, CHRNB2, ENSG00000279125, AMN1-AS1,
SCN5A, ZNF211, LOC780529, SENP8, RABIF, ALS2, MT1P3, ERCC6L2-AS1, ENSG00000151327, ENSG00000270912, FNDC3A, MT-TG, EPHA10, ZNF837, BNIP3P11, LRRK2, AL132857.1, ENSG00000225105, SFTPA2, TMEM9, RPP30, MAB21L3, LINC02688, CTNNA1, MYL5,
SNORA10B, IGLV1-40, LINC01904, UGT1A9, SULF1, MIR7151, AC073862.1, DHRS7C, ENSG00000227625, MIR4790, TOX4, TRAJ12, ENSG00000235159, C16orf46, LINC00881, MIR181A2HG, ZDHHC11, ERVMER34-1, ENSG00000235298, LOC100420990, AHCTF1, BLOC1S6, ENSG00000181222, ENSG00000203804, SCARF2,
WIPF3, CRNKL1, AC019254.2, RF02164, FOXN4, CD164L2, ENSG00000276375, PAGE4P1, LUC7L2, ARHGEF37, ENSG00000243388, CSAD, ADGRE5, TIGD5, PSMG3, DSC2, MT-TE, CDH3-AS1, AP001178.1, ALYREF, RNU6-91P, CCDC136, AL732437.1, ENSG00000261782, POLE3,
AC092674.1, PPM1J, CHDH, LOC105375610, AC104187.1, ENSG00000253364, ENSG00000236044, DYNLT2, COG8, GIRGL, GPATCH4, GTSF1L, MTHFS, COL9A3, TMEM128, ENSG00000111671, ENSG00000253410, ENSG00000268400, ABHD16B, ENSG00000254618, KDM4C, MRPS35, LINC01322, ARID5A, HAUS2,
EGFL6, AC091152.2, AC119427.1, TSPOAP1, UBA6-DT, AL139123.1, ENSG00000226840, ENSG00000248015, ENSG00000236779, ENSG00000202217, TXNL4B, CCP110, FIGLA, LOC105372430, LINC02209, IDH3G, ENSG00000258675, LINC02181, NFYC, EVI5, EIF4E3, NUP93-DT, ENSG00000267046, ENSG00000277188, LOC124900307,
ENSG00000230695, OSBPL6, LINC01480, AVPI1, PTRHD1, ELOA2, MAD2L2, LINC01097, HIGD2B, GPR146, CELF3, ZFPM1, ADHFE1, RNU6-724P, LOC105379699, MRPS31P5, SVIP, CYTH1, ENSG00000259664, SKIC3, TESK1, MIR6775, RPL38, LINC00051, ENSG00000247049,
STAB2, ENSG00000105889, MTCH2, RNU6-1262P, MIR515-2, TAF1B, PPP1R10, AC008154.1, LINC02898, ENSG00000254616, AC084083.1, CSF1R, PRAG1, ENSG00000243352, CCDC59, KRIT1, KLHL6-AS1, PHF7, UHMK1, PDPN, AC104151.1, HMGA2-AS1, ENSG00000261094, SIGLEC1, RNU6-1206P,
LOC643381, ENSG00000274922, RNF214, LOC105370061, TMEM161B-DT, AC087672.1, AGAP3, ENSG00000235454, ZFYVE1, LOC124905170, ENSG00000233189, LOC124903437, RDH14, FBXO3, PNPT1, ENSG00000283263, MELTF-AS1, OR6C75, ENSG00000226608, LINC01629, LINC02525, RPL29, NEURL1B, SEC61B, C1orf53,
DHRS13, RPS13P6, DEFB131B, WEE2-AS1, PDHA2, KRT18P29, FLJ33534, UBE2H, ENSG00000251276, MTERF2, CFAP97D1, KLHL36, MAEL, TATDN1, AL357793.1, AP000302.1, AC005609.5, ENSG00000273903, LCE2B, LINC02537, GTSE1, AC139493.2, ENSG00000271365, EVA1A, GMFB,
UBL7, PODN, AC109349.1, CCDC7, MIR3185, MNX1-AS2, FBXW4, AL137779.1, CYP4F26P, AL590705.1, MIF4GD-DT, TARBP1, AL109811.4, MIR5583-1, AL161757.5, AC040170.1, PEAR1, PRH1-PRR4, ZNF433, EXOC1, NDUFB10P2, ENSG00000240634, MIR3190, LAMA1, PDGFD,
DYRK4, AL161669.3, ENSG00000270382, FBXO28, ENSG00000279778, DHRS7, DPH6, ENSG00000259545, TRBV30, ENSG00000197182, ENSG00000229567, COX7CP3, NEMP1, NKAPP1, LTBP3, MIR210, LOC124900193, CAPN12, RITA1, EFNA1, DEFA5, MRNIP, LOC100130748, RN7SL861P, ENSG00000244036,
RNU4-42P, PLEKHG4, ADIPOR1, AC092138.2, ENSG00000229360, FAM86JP, GFI1, SYCP2, ENSG00000247570, DNAJA2-DT, FBXW7, SLC20A1, TREX2, ENSG00000236008, NUP43, NHEJ1, CALCA, ENSG00000268149, BICDL1, AC100791.1, ST7-AS2, GSC2, PLA2G4E-AS1, ENSG00000253563, RIMBP2,
LDLRAD4-AS3, LINC02613, AL161669.1, NDUFB4P3, AC012572.1, IGHVIII-5-1, ENSG00000268222, LINC02242, CFAP144P1, AP001271.1, ENSG00000226386, HERC2, AC040934.1, AC012150.1, WDR46, MKRN2OS, AP002478.2, TNIP2, ENSG00000248231, NINJ2, PRTFDC1, KATNIP, DPH5-DT, GGT1, ENSG00000258711,
MIR152, SH3BP4, ENSG00000254497, TFE3, C7orf25, NT5C3A, HJV, AFDN, CDCA4P1, SLC10A3, ENSG00000254225, PIGH, ENSG00000227615, ENSG00000136315, LINC01852, ENSG00000219273, UBE2R2-AS1, RPS25P3, SREK1IP1, ENSG00000254151, CKB, RNA5SP535, PSMC2P1, OR4D7P, MIR4664,
ATP6V0D2, AC007378.1, DCTN1, HSPE1-MOB4, ENSG00000167807, CYP2G1P, ENSG00000219088, PRDX2, ENSG00000242960, AC092634.4, SNX10, CAMKK1, ENSG00000225156, TMEM50A, KCNJ5-AS1, ATRNL1, DNAH6, AC027243.1, RIC3-DT, SNORD42B, PNMA5, BEX5, CABP5, MTCO2P4, ZSCAN1,
ENSG00000259246, AC079801.1, AGTRAP, RRP36, ENSG00000225990, CDKN1C, RPL35P1, KCNAB1-AS2, DPH7, LINC02991, EMP2, ATP13A1, CCDC42, AC002347.1, MYADM, POLH, CCDC200, PXDN, CD5, AP001266.2, LINC00424, RPL29P34, CLEC4C, NQO1, PRDX3,
PLK4, ENSG00000280023, AC068389.2, ENSG00000280406, ENSG00000278499, WDR31, ENSG00000280177, AL049629.1, CSRP2, INTS10, ENSG00000178836, CALM1, LOC101928796, UFD1, TERB2, ITIH5, CDH17, CRBN, TRGV3, CSNK1E, AP007216.1, ENSG00000237661, PVT1, CUTC, SYN2,
SLC45A4-AS1, EIF2S1, AC078980.1, RNU7-129P, FGFR2, LOC124904544, BEGAIN, SRRD, PPP1R16B, ANKRD6, AAAS, PPIF, AC005618.2, NBPF25P, ENSG00000267265, AC091849.2, LOC100421868, SPACA7, BCOR, PPAN, ENSG00000283233, LGR4-AS1, AKAP13, ENSG00000228481, LINC01206,
PPP1R3B-AS1, ENSG00000255457, LINC02659, LINC02395, CYP2U1, RNU2-30P, LRRC32-AS1, SNX10-AS1, ZBTB47, ENSG00000280120, MIR643, AC073133.1, RN7SL67P, ENSG00000258608, SORCS2, TTC24, LAMB1, RCC2P8, ENSG00000261471, ZNF680, TFR2, BPIFA4P, STK17B, TSPYL4, ENSG00000216378,
R3HCC1L, FLAD1, ENSG00000214525, G2E3-AS1, OR9G4, ENSG00000283133, MCM8, Z82214.1, NEUROG2, AC008869.1, SLC5A3, SSX3, MARK2, GABARAPL2, EPB41L4B, STX3, RSRC1, ENSG00000231335, LDHC, METAP1, SLC9D1, LST1, FAM25EP, C11orf98, CCDC8,
ENSG00000234352, MIR425, AC004241.3, HNRNPA3P7, ENSG00000225344, ATP6V0D1-DT, DDI2, PROC, TANGO2, OAS1, LOC100130861, SNX9, ABRA, NEGR1, LHX8, ATP2C1, AC100835.1, SCNN1D, ITCH, DNTT, ENSG00000271159, ENSG00000237008, MOV10L1, AL162511.1, SLC18A2,
COMMD3, ABI3, ZSCAN30, LOC100420790, LOC102724710, AL139246.5, ENSG00000256311, ACTR5, ENSG00000242440, ENSG00000253429, VIPR2, C19orf18, ENSG00000279444, AC011471.2, ENSG00000254483, ACTN4, LINC02218, DRD2, AC073389.1, KRTAP29-1, AL135818.2, ARHGAP8, ENSG00000274064, TAF12, BRI3BPP1,
ENSG00000277852, LACTB2, RDH16, AL137230.1, FAM25A, NDUFB8P1, ENSG00000200084, TRIM41, TMEM167B, MAPRE3, ENSG00000267779, AC008079.1, GPR160, ENSG00000258044, PHYHD1, NDUFS6, ENSG00000242062, MS4A6E, IFT74-AS1, ENSG00000236797, IGHV3-29, PAXIP1, SPECC1P2, LINC02763, FLYWCH1-AS1,
RNA5-8SP2, ENSG00000168630, FNDC4, ENSG00000257405, MID2, MIR3613, STYXL1, ENSG00000264545, RN7SL329P, NCKAP5L, CTNNA3, ZBTB21, MIR6821, LINC02965, AC104791.1, DUS4L, DHX38, ENSG00000272657, TASOR, OXLD1, MIR6806, TLN1, TPSP2, TBP, RPP38-DT,
RNU7-107P, AC007099.2, TAF10, MRPS17, WDR18, MIR6865, PRRX2-AS1, COMMD3-BMI1, MRI1, VWA7, AC005954.2, ENSG00000232713, ENSG00000259031, IGHVIII-82, DDTP1, EVA1CP1, FGFR1OP2, ATP6V0A1, BRME1, ENSG00000249372, GRHL1, NIFKP3, AC026471.5, ENSG00000238262, AC104794.5,
AFF4-DT, SLC39A13, PPP1R18, KRT6C, METTL1, NPAP1, NSD2, IPPK, IGLV3-17, CEP83, CCL5-AS1, LINC00904, AP005131.6, PPP1R26, AC087623.1, LARP7, ENSG00000254406, AMHR2, ENSG00000235816, ENSG00000259677, PRDX4, SNORD62A, MIR2355, MYH9, ENSG00000270870,
ENSG00000225673, LDLRAP1, ENSG00000277653, MED14, ENSG00000185834, PP2D1, ENSG00000275381, AC087280.2, CYRIB, SMIM7, RCN1, ADCY3, ANKRD7, ENSG00000236940, PI4K2B, ENSG00000270228, BASP1, PRCPP1, ENSG00000257624, LOC100420845, ENSG00000232185, ZNF234, AL356309.2, ENSG00000227493, CNKSR2,
ETS1, TMPRSS12, RHOQ, KANK1, KIAA0753, DLX1, ENSG00000231840, RAB3IP-DT, DNAAF6, ITPK1-AS1, TOX, AL049796.1, DERL2, MINDY3, LRRC27, ENSG00000151611, UBE2A, ENSG00000257169, ENSG00000266537, TMED10, RP1L1, ENSG00000223653, DMXL2, Z97205.1, HTR7P1,
RNU1-155P, GGT5, ENSG00000237849, SLC5A4-AS1, MIR4797, TIPE3, LINC02361, ZDHHC13, KRT18P24, NPR1, ENSG00000229385, ZNF836, POP5, PCDH12, UGT1A7, ELFN1-AS1, PPP4R3A, ENSG00000230555, LINC01824, LINC02846, AL513218.1, ENSG00000245468, IGHV3-16, RN7SL716P, SCARB1,
GBP1P1, SSR4, CILP2, RPS29P19, TBC1D23, ENSG00000225238, ENSG00000250321, EFNA2, ENSG00000259231, RECQL, UBN1, CYB5R5, FBL, OCLN, AC116036.2, ATG4B, COX8A, RNA5SP386, UBLCP1, TMX1, ENSG00000271578, ENSG00000283590, CELF6, GLRA1, MBOAT7,
PARD6A, SNORD7, ENSG00000259338, ENSG00000223803, AC096734.1, RN7SL143P, MIR487A, LOC105371734, CAMKK2, PRODH2, ADAM32, KLK1, KPNB1-DT, VSIR, MAP3K2-DT, LBX2, TBXA2R, XXYLT1, NME9, IDH1, USP32, SMIM47, CNTRL, KIF6, ENSG00000279106,
ENSG00000223799, MYMK, AC006547.2, ENSG00000267348, NABP1, RN7SL789P, ENSG00000270419, MTA1-DT, ENSG00000278130, DHX57, TRAV12-3, CLCN3, UQCRB, RCAN2, ARHGEF11, ENSG00000280607, AL139120.1, ZBTB7B, RINL, CCSAP, PSG8-AS1, KCNIP4, NECAB3, UBTD1, ECI1,
AC011899.3, ENSG00000204791, TFAM, CASTOR3P, ENSG00000279758, ENSG00000214657, FANCI, ENSG00000267794, ACAT1, LOC100533727, CFAP95-DT, AL592494.2, ENSG00000260235, COLEC12, KCNMB4, RELT, AL135936.1, PAK3, ESCO1, LINC01925, MANCR, OGFRL1, USF1, ENSG00000278193, ALOX12P2,
WARS2, NIF3L1, TRGV1, LINC00957, ELP2, EXT2, ENSG00000277568, TIMM50, COPS5P2, RPL21P117, ENSG00000227638, AC084125.3, ENSG00000254247, ENSG00000203825, EDF1, CA12, ENSG00000228174, ARHGEF7, PRX, SFN, CCDC175, ATAD2B, AC144833.1, PLCH2, SLC16A5,
ENSG00000229658, COX6C, SERPINF1, ARHGAP36, TMBIM6, LINC02392, AC079414.1, ENSG00000223353, KIF18B, PAX5, RBFOX3, ENSG00000227585, AC105265.4, TMTC2, ARHGAP32, ENSG00000266373, NELFB, PSMB3P2, CRB3, INTS1, ENSG00000232912, MT-ND1, SHC2, RN7SL575P, LOC124900453,
ENPP7P2, DEPDC4, RNF112, RALGPS2, AL162497.1, PEX10, CU104787.1, RASGRP3, PNMA3, LINC00467, NOP53, DAP-DT, LINC01391, PSMA3-AS1, RPS14, ENSG00000240875, ENSG00000228917, PER1, TMEM81, SF3B2, CD101-AS1, RNU6-351P, GJB4, ATXN7L3-AS1, ENSG00000251334,
DMAP1, MIR8059, RILPL1, FSD2, DDC, KRT8P7, SPINK4, LOC124900270, RPL12P5, NNT, ENSG00000278918, ENSG00000273858, MARCO, TNFSF11, ARHGEF28, AC073610.2, CCNI2, PKD1, LPIN1, ENSG00000248986, AC209154.1, RIPOR3-AS1, ENSG00000232925, ENSG00000259171, VSTM5,
RNU7-11P, ENSG00000279368, AL512288.1, ERICH6-AS1, FBLN2, AASDHPPT, ZNF513, GNAO1, PPIAP84, BRD3OS, FER1L6-AS2, AL121892.1, LINC00609, ENSG00000260889, WHAMM, VWA3A, HOMEZ, UBE3D, ZC3H14, ENSG00000280097, ENSG00000219926, ENSG00000250984, RPL6P4, AC005759.1, AL354872.2,
AC091179.1, TPGS2, RPL23AP79, NUDT16L1, GCSIR, RNA5SP120, AC008083.4, AC073655.1, CHRNA4, NF1P3, BUD13, PEX13, ENSG00000267624, AC009133.4, PARG, TYRO3, ENSG00000232917, OR5BT1P, MKNK1, PRSS30P, ENSG00000225530, RNU7-30P, IFT172, LINC02872, BRD9P1,
ENSG00000283312, LOC158434, FBXL15, ENSG00000260031, CABLES2, CDH22, BCL7C, CD72, HDHD3, RN7SL598P, KDM5B, SEMA3A, ENSG00000167459, MFAP4, LIPG, NAT16, ENSG00000266950, AL391988.1, ZNF384, BAD, DARS2, SAA2-SAA4, SPSB4, HLA-DQA1, ENSG00000281855,
ENSG00000213205, ENSG00000263884, SYNPO, TERC, ENSG00000227845, ENSG00000255489, ENSG00000251431, BTNL2, RNU6-398P, GPR108, AL163953.1, GTF2A2, NR2C2, ENSG00000270500, PRDM4, FGD3, ENSG00000230243, TMEM59, LOC101929073, ENSG00000206828, IGHV1-46, ENSG00000253915, RPL26P27, ENSG00000215283, NPLOC4,
ENSG00000233737, NKX1-2, CPLANE2, BSDC1, ENSG00000279775, SLC4A1, BICRA, S100A11, ENSG00000225212, LIX1, FCF1, STRADA, SNAP29, SH3GL3, ENSG00000253555, SHB, ENSG00000235363, LINC00112, ENSG00000275688, ENSG00000226592, SNORD63, LINC02757, ADAM8, TC2N, LINC02615,
AL590483.1, CYP2R1, ILKAP, ZNF780B, STAM2, ENSG00000265233, TRAV8-6, ENSG00000217643, CEPT1, RPS20P17, MARK3, KIDINS220, SCGB2A2, ENSG00000258401, HSD11B2, ENSG00000228045, NARS2, IVL, TARDBP, CYTH4, NDST2, AC002456.1, BNIP3P38, LINC00254, AC005224.2,
SNRPBP1, AC112512.1, SNORD115-16, ACBD5, SLC49A4, RNF10, NRG4, ENSG00000225803, TEX22, ENSG00000235370, RBM14, SNRPD3, NCAM1, LSS, MTCYBP21, LPCAT4, MTATP6P20, PCGF3, ENSG00000253603, ZNF230-DT, ENSG00000228067, AC099681.2, RNA5SP122, MOB3B, RAB42,
TMEM183AP2, METAP2, ZEB2, MBD3, ENSG00000229349, CYP17A1, DRC7, FKBP2, LINC02860, ENSG00000214027, HNRNPA0, FKBP15, PRSS57, TMEM212, IGHE, CRYZL2P-SEC16B, SNORA28, TCF4-AS1, AC104506.1, RPS26P19, ARHGEF26-AS1, LTB, TPBGL, NAGLU, ZNF485,
ZNF879, MIR151B, ENSG00000270378, RPL9P30, ENSG00000247324, RNU6-908P, NXPH1, ENSG00000272192, ENSG00000272869, TTPA, TSC22D1, KRTAP9-6, SPMAP2L, ENSG00000144785, ENSG00000226226, FYTTD1, DENND6A, ENSG00000273129, SGPP1, ENSG00000279833, ENSG00000223849, SLCO4A1, ENSG00000253760, ENSG00000229032, H2AC8,
ENSG00000231525, PRR15L, FGF10, MYO9A, ENSG00000202512, IL17RB, MAX, LINC01132, AL450990.1, RNA5SP146, AC026691.1, TUBG2, AC105206.1, AC011456.1, PDE4D-AS1, KIAA1549L, LOC100421116, PTPN11, UCHL5, KCNMB2, ZDHHC21, PTPN14, PPM1A, ENSG00000230866, NRCAM,
TRGV10, POU6F1, HINFP, DUSP23, NUP62CL, PHTF2, ASF1A, SETMAR, ENSG00000223657, NMRAL1, AC130710.1, LTBP1, KCNG3, AL450469.1, MTARC2, FAM153CP, AC022960.2, PTTG1, MILIP, TMEM39B, ZSWIM9, HMGCS1, LOC107984827, CCL23, ENSG00000237154,
ZNF334, MYDGF, ENSG00000228829, ENSG00000243679, CROCC, STAM, GRB10, TSHZ2, AC034102.6, MR1, RNU6-514P, LAS1L, ENSG00000223617, AC009262.1, NALT1, TNRC6A, ADAMTS7P4, ATR, YAP1, SCN3B, PFKFB2, CDK6-AS1, RPL31P2, ZNF398, L3MBTL1,
EBI3, SPEN-AS1, LOC124900259, AC090922.1, DRAXIN, CTAGE11P, ENSG00000276690, ENSG00000270713, PTCD2P1, RNA5SP349, NOL6, THAP4, LOC105372480, MEIS3, RPP38, DDX21, ASXL1, BTN3A2, H4C13, PACRGL, LRRK1, ENSG00000278408, RN7SL37P, SS18L2, ENSG00000258917,
LOC102723305, VPS26BP1, RPS3AP26, AL499627.1, PRR3, H2BC3, PLEKHF1, ANKRD24, MROH6, SUMO3, SLC22A8, LOC101928618, MON2-AS1, SNHG8, MIR7155, AL354733.2, SNHG1, ENSG00000241257, ENSG00000280415, NCOA5LP, ENSG00000226967, PTPN6, H2BC11, PAGE1, ENSG00000188831,
DPH6-DT, RXFP4, SLC26A2, RPL31P41, RUNDC3B, GPBP1, ENSG00000174715, CBX8, SMASR, LOC124900339, RNU6-1234P, IGHV3-49, AL109923.1, GNPTAB, AC244394.2, PTDSS1, ENSG00000237438, ENSG00000215156, N4BP1, RNU1-134P, ENSG00000269590, CPZ, NME1-NME2, SNORA70B, LOC105376892,
KLHL24, AL445228.1, ENSG00000277465, ZNF548, ENSG00000258964, RNU6-964P, LRRC8A, YWHAB, INSYN1, ENSG00000250906, ENSG00000223006, LNP1, PREX2, TM4SF4, ENSG00000258995, CARMIL1, MAPK14, ENSG00000278973, ENSG00000281071, TRBV7-9, AL513320.1, ZPBP2, LRRC75A, ENSG00000240180, NDUFAF4,
DDAH1, TM2D3, SPDL1, MRPL57P6, ENSG00000258531, CCK, ENSG00000198738, SNX18, ENSG00000225871, AC097358.2, NUDC, ARHGAP6, SCPEP1, FOXK2, SLC30A8, AP1AR, TMC1, PPP3CA, MIR1244-2, HECW1, LINC02002, RGS14, NUP54, MIR2467, CFAP65,
ENSG00000266296, SECISBP2, SNORD71, CREB3L2-AS1, EDARADD, AC027644.3, IDO1, XYLT1, DRC2, PTMA, CD276, CDK20, KRT78, MIR328, ENSG00000260910, AAMDC, SPEM2, SH3GLB1, NKX3-2, SNTB2, ENSG00000228380, ENSG00000215567, ABI3BP, ENSG00000213721, THEM4,
ZNF562, LOC124906347, AC100793.4, Z99572.1, ROPN1L, ENSG00000248452, SOFU1, ENSG00000276991, RPS16P2, C17orf114, NTMT1, ENSG00000221184, POLR2H, LINC01339, CTSL, CHSY3, PRIM1, MRGPRD, ZNRF1, PPRC1, AP002761.2, ENSG00000198211, ENSG00000277397, LAMB3, ZNF565,
WDTC1, ENSG00000204709, MSI2, ZNF140, AC099508.1, CYP4F2, RN7SKP55, OXA1L, CARD11, IGFBPL1, ENSG00000237264, ENSG00000260455, ENSG00000218596, FLJ46284, GBF1, GOLGB1, PSME2P4, TSPAN6, AC058791.1, ENSG00000224126, GABARAP, AC004895.1, ZBED8L, ACSM4, SNORD83A,
ENSG00000224896, LOC105375556, MT-ND5, VPS26A, ENSG00000258537, AC087273.1, ENSG00000204365, CSE1L, AC018616.1, RN7SKP225, ENSG00000267144, AL158152.2, ENSG00000283151, AC007786.2, ST8SIA5-DT, AL133163.3, AC005899.5, ENSG00000277469, ENSG00000274322, OASL, DLEU1-AS1, NPY1R, ENSG00000276003, COL25A1, AL513324.1,
CPEB3, RWDD3-DT, CORO7, NUP205, AC067750.1, ENSG00000259221, AC020910.5, CHD5, LINC01087, PCOLCE2, SYTL4, PTCH1, GINS1, ENSG00000257564, CEBPG, LOC101928053, GTF2F2P2, AKR1C7P, LOC107986837, AC015522.1, NFS1, RPL22P20, FMN1, TRMT1, AC023421.2,
SND1, ANKRD13A, PLA2G4D, ENSG00000254273, ENSG00000272562, MPO, MX2, ZNF224, B3GNTL1P1, CACNA1C-IT2, ZNF397, MAGEH1, CTC1, NT5DC4, PSMF1, UGT3A1, DHRS2, ASB13, LSM5, HES3, ADGRA1, UVSSA, CA15P1, LINC02897, IL2RB,
WSCD1, CPE, ENSG00000274985, FBXO4, RPLP0, NHSL3, ENSG00000263862, RNA5SP194, HSP90B1, LIN54, SMARCA5, BDNF, NSMCE4A, AL161757.3, FCHO1, ZNF841, CLPSL2, ENSG00000239995, ENSG00000257687, CMPK1, DAAM2, RNVU1-26, ENSG00000145075, CWC25, INSYN2A,
DMBT1L1, AC005307.1, LOC105378798, AC025857.2, ENSG00000261459, RRP1, SCD5, AC100781.1, ENSG00000271855, RAB5IF, ENSG00000267745, CD160, ENSG00000271119, AL133232.1, LINC00839, UHRF2, ENSG00000234421, ADAM9, ENSG00000237107, CCDC63, ENSG00000269921, ENSG00000230026, GATA3, ZNF341, EIF2B2,
SLC12A2-DT, ZNF689, MTHFD2P7, ECD, NUDT5, CAST, RN7SL735P, IL17D, SMAD6, GLB1L3, KCNS2, IGHVII-33-1, CNIH4, AQP10, CAPSL-DT, CDKN2C, AC239803.1, SLC17A5, MARK4, REEP2, ZNF823, EHHADH, OR7E103P, SORCS1, CIMIP1,
HRCT1, MMP16, LRRC4C, VPS4A, CBLL1-AS1, OPLAH, AC068189.1, SLC23A1, ENSG00000204429, AC131274.4, RNF170, OLA1P2, ENSG00000219487, MOCS2, NRXN1-DT, ALKAL2, ASPDH, ENSG00000213904, MAK16, CHCHD1, ARID1A, MYH10, DYNC2H1, FAAH, NDUFS8,
NAIF1, SIM1, ENSG00000276107, AGAP1P2, RN7SL782P, DDX28, CAPZA2, MIR4802, YWHAEP3, HAX1, AC079305.1, NEDD4L, SNORA20B, LINC00970, POTEA, TCP10L, GXYLT1P6, LOXL3, PIGM, ENSG00000250385, ENSG00000235102, MIR1269B, C14orf132, AC078795.2, PGDP1,
ELOVL3, DACT1, ENSG00000226962, ENSG00000280530, ENSG00000267737, DDX4, PAPSS2, ENSG00000145391, ENSG00000236677, AC022196.1, RN7SL659P, DMTF1, AL135924.2, SLC22A11, CASD1, KIF11, IL20RA, SPINT1, TESK2, PI16, TIMELESS, EVL, ENSG00000219529, SNORD36C, AL133304.2,
LOC105372068, DNAJB3, MIR4466, TREML4, LOC100129734, CNTD1, CLEC9A, RPLP1P13, ENSG00000223946, TMEM18-DT, AP2S1, TSPYL2, NEDD8-MDP1, MAT1A, ENSG00000226314, ARHGEF1, EXOSC5, AL023881.1, AC135012.1, PGM5P2, LDB1, EIF3IP2, ENSG00000279962, SLC23A2, SHF,
H2BC8, FAM168A, AP002340.1, AVIL, CYP2C23P, COG1, OR7E29P, ENSG00000245910, AC076968.1, RACK1P3, RNY1P9, AC016876.3, LOC105371335, NEURL4, TOR1A, TGFBR3, COPS8, ENSG00000282827, XPR1, FAM24B, AC106886.3, AC106028.2, ZNF383, PSME2, NAA15,
RP9P, ENSG00000227069, RN7SL605P, SNORD15A, EMBP1, ENSG00000236638, TEAD4, SEPTIN9, RN7SL804P, AC084125.1, BIRC7, AC009163.7, ENSG00000223669, ZNF501, IL1B, NDUFB4P6, TOMM22, SEPTIN7-DT, ENSG00000266794, AC099313.1, ZNF112, ENSG00000234569, H2AZP7, PHF8, LOC124900637,
MYBBP1A, ENSG00000240919, N4BP2L2, PAK1IP1, RBM8A, ITGA5, SANBR, RN7SKP76, AL392046.1, ENSG00000275630, RNF167, STAU2-AS1, AL391069.1, CYP2A7P1, ANO2, ENSG00000201010, TNFRSF25, SERPINA5, LINC02367, TSLIG3C, ENSG00000225334, RGS17, KRT18P61, CIBAR1P2, KLHL34,
RPS27P27, ODAD3, EVA1B, SNORA74D, CACHD1, PCSK1, ZNF282, AC100872.2, MIR5195, NCAPG, UTP25, ENSG00000236060, PIWIL4-AS1, CFAP52, AL358115.1, SMARCD2, ENSG00000184068, TAF9, P4HA2, AC117383.1, AP003096.1, CASR, ENSG00000280148, C1QTNF9, UBAP1,
SLC15A4, AP1G2, RNU1-153P, LIG4, ALPK2-AS1, ATP1A2, CGREF1, ADPGK, CLNS1AP1, SNORD38A, PYCARD, CFAP92, CRYL1, GRID2, ITPKB-IT1, LOC124904795, POC1B-GALNT4, MUC5B, LINC02377, AC091917.1, ARHGAP9, TCTN3, AC083806.3, DTD2, RNA5SP136,
RPLP1P9, AC106795.3, DISC1, NACA3P, RN7SKP250, ITPKC, PIP5KL1, DPRXP2, AL050343.2, LMLN, PTPRO, AL132642.1, MKNK2, CCDC97, XK, GPHB5, AC087623.2, KIFC1, SHISAL2B, LINC02202, PXN, AL589765.5, AL133342.1, THEM6, RPUSD3,
SLC6A17, ENSG00000204529, MT-TV, ENSG00000271537, GABARAPL1, ZNF141, LINC01875, GRID1, PISD, ELFN1, AC002044.1, MARCHF2, MIR5009, AL358781.1, PRSS3, ENSG00000226025, RHOF, ENSG00000253820, MIR6754, RNPS1, TBC1D12, CDC23, SLC25A51, ZC3H11A, ATL1,
RPLP0P6, AP001180.4, IQCF4P, SNORD35A, RNU2-4P, ENSG00000275948, HABP2, FOSB, AP001429.1, YOD1, ENSG00000260680, ENSG00000267415, ENSG00000216740, TMEM154, KRT18P52, ENSG00000259269, MIR615, ENSG00000232065, ENSG00000279243, TMEM132E, SERPINA10, ENSG00000235501, LRRC8C, TMEM164, GNPDA1,
ZNF317, ENSG00000257411, NOP56, ENSG00000269037, ENSG00000274702, REV3L, EEF1A1P23, RNU6-343P, SNPH, GIMAP7, CUX1, NPHS2, TNN, MIR4739, RN7SKP85, SKAP2, ENSG00000263535, ENSG00000274346, SRSF9, MYO1A, AP002815.1, KRI1, ENSG00000279979, DENND1B, ENSG00000240052,
H3P42, EYA2, OSGEPL1, APBA1, AMMECR1, ENSG00000233433, ENSG00000279881, AP2A1, AMN, LOC124904687, ENSG00000278589, BAZ1A, ENSG00000283403, ENSG00000267101, ENSG00000231579, LRRFIP2, RN7SL76P, VTI1A, SYTL2, LINC02028, GALNT9, RBM6, ENSG00000230046, EIF4A1P12, ARHGAP44,
CORIN, DARS1, NDUFB4P1, RNU6-602P, ENSG00000275527, NANOGNBP2, FASTKD1, ATP8B4, SLC15A3, AC120024.1, H2ACP1, LINC01697, CALB2, NAV2, TRIM67, ACTMAP, RPS2P21, AC034206.1, ENSG00000250762, ENSG00000233766, MMRN2, AC073912.2, LOC100129434, PKHD1-AS1, ENSG00000226695,
GTF3C2, FAM178B, NR3C2, ERO1A, EXOC6B, RTN1, UBE2L5, AC017100.1, RNASE6, AC084398.2, XPO7, AC005537.1, KRT18P68, RPL7L1P21, NGFR, PPIAP52, FBXO10, AC092675.1, ENSG00000251066, LRRC49, RNU5D-1, ANP32AP1, TMEM92-AS1, H2AC2P, APAF1,
C12orf57, SLC19A3, NAPB, DHX8, EPG5, NUDT22, DNHD1, AC005616.1, LSM1, EBNA1BP2, TIGIT, AC025031.4, ENSG00000275294, C1QL2, AL121772.3, ENSG00000239455, ATP5MG, LOC100288763, AL807761.3, GPC2, AIDA, AC051619.8, SHMT2, NRG3, APEH,
AL050338.1, POGK, LINC02475, LOC124902629, PROSER2-AS1, PROX2, LINC01625, RNVU1-6, ENSG00000219575, SLC25A6, AC068789.1, KRTAP9-10P, NKAIN2, S100A8, AC079684.1, IGLV2-28, LINC01775, AC135050.5, FAM124B, AK9, MIR4769, IP6K2, MAP10, TUBD1, AC026464.2,
YPEL3, CRIPTO, FOXO1, LOC105377203, STIL, SYNDIG1, AC078962.2, LINC02168, RNA5SP311, MTCH1, ABHD17A, AC034195.1, MAPKAPK5, PRRG2, DOLK, ENSG00000278773, CHD9, NID1, KDM4D, AC002310.2, ENSG00000227073, ENSG00000271680, S1PR5, SFT2D3, MRPS12,
AC127522.1, ENSG00000248903, SOX12, SLC7A9, ENSG00000279413, SMOC1, PLPPR3, MRPL4, TAS2R1, ENSG00000176043, AC012456.2, ENSG00000260000, NUFIP2, HOMER2, HUWE1, ENSG00000236153, ENSG00000242353, LIME1, MIR4776-2, DNAJC27-AS1, ENSG00000271980, GTF2A1L, LAYN, VDAC2, ENSG00000267699,
PATL1, MICA-AS1, ENSG00000271250, TMEM165, ENSG00000234518, WHSC1L2P, KMT2A, HIVEP3, GTF2A1-AS1, DNAJB14, ENSG00000270244, ENSG00000213673, ENSG00000241211, MYORG, SDAD1, SYT2, ENSG00000280334, SCARNA10, GFM1, DIRAS3, FAM222A-AS1, ABTB2, DDAH2, G0S2, ACAD8,
SUMO2, ENSG00000239607, UCP2, SELENOS, UBTD2, DRC8, EGFLAM-AS2, MAP1LC3B2, ENSG00000240704, WDR77, ENSG00000281126, AC092807.1, ENSG00000277103, CIP2A, SNRNP27, ENSG00000230481, QRSL1P1, ENSG00000242136, LINC02649, KIF23, ENSG00000257327, GANAB, ENSG00000276919, ENSG00000276556, RN7SL541P,
CEP55, AK1, TRPC7-AS1, ENSG00000238324, SLC13A2, ENSG00000273512, LRP12, HEY1, ENSG00000250587, BTN3A3, ARHGAP27P1-BPTFP1-KPNA2P3, RN7SL749P, RNU4-34P, CYP4F8, PTK2B, ENSG00000255515, AKIRIN1P1, AC073575.2, ENSG00000233099, LINC02167, ANKRD34A, NDUFAF3, AC024270.2, TMEM267, PIK3C2A,
RPL23AP42, PDAP1, ENSG00000231480, TSPEAR-AS1, ENSG00000179038, CLUL1, ENSG00000266910, TERF2, ENSG00000278487, ENSG00000228901, ENSG00000256720, DDX11, RSRP1, GPX5, ALDH18A1, PTGER4, ANXA1, FOXM1, OPCML, NPPB, PNRC2, HSP90AB1, NHLRC2, TMEM229A, RPL31P7,
AC022144.1, ENSG00000261711, PRO1804, RPL30, ELOAP1, TREH, NUF2, SLC28A2-AS1, IGF1, AL590235.1, ANKRD62P1, EIF4E, CLECL1P, ENSG00000279339, PAQR7, EREG, ENSG00000255093, STAT1, RPS17P3, CNOT12, TM4SF18-AS1, PRSS8, ADCY10, HMGXB3, NEAT1,
ENSG00000237054, ENSG00000235647, TSPAN33, PPARA, NPAS2, AC093591.2, MLPH, NKAPL, ORAI2, KLHL3, ENSG00000262400, AC004528.1, LRP1B, ZNF93, ENSG00000249245, RPSA, PXN-AS1, LINC02453, LOC375196, RRAGA, ENSG00000279363, CPT2, ENSG00000258011, FASTKD4, PNPLA7,
LYPLA1, SLC9B2, ZNF514, KLHL13, ARFGEF3, ATP6V0B, PCNA, NHSL2, INTS8, ANGPT4, IGHV1-3, MAP3K11, LOC105371789, ENSG00000224093, EIF2AK3, ZNF432, PPP1R12C, SPATA45, KRTAP6-3, RREB1, ENSG00000233547, ENSG00000186543, RAD17, ENSG00000279504, LOC105377730,
MIR6769B, TPH2, SLC35A4, RNU1-114P, ENSG00000279250, MIR34B, ITGB1BP1, CHMP2A, AP5Z1, DNAJC2, FGF8, NIBAN3, AP1M2, LINC02667, PNPLA2, CLCN3P1, TRAJ35, MAP3K3, EMC1, THBS4-AS1, KLHL32, NTNG2, SUZ12, AC007686.2, AP000915.1,
LINC00301, AC008750.5, PSMB6, ENSG00000227495, CFTR, PDE6G, DLK2, ENSG00000271857, LGALS1, ENSG00000220924, ESRP2, BNIP3P36, SLC2A4RG, AC104996.1, RNU6-176P, GRIN2A, PYCARD-AS1, SNHG20, BANP, ACOT4, USP25, EPHB4, SNORD116-24, SDCBP2P1, AC009570.1,
ENSG00000225719, ENSG00000242970, ZNF684, MRPL58, PCDHGA11, CMC2, RNA5SP85, LINC01780, ENSG00000249014, CDH16, TMEM116, VAX1, TAGLN2, MRM2, RNU7-55P, SLC38A2, ENSG00000215369, PCCA, OR7E2P, LOC102723670, GCSAM, SNORA72, ENSG00000256350, UQCRC2P1, HNRNPF,
ENSG00000248925, LINC03022, PCGF1, ENSG00000235955, MOBP, LOC105372155, DENND5A, ENSG00000267656, AC027277.2, C1QL3, AC022447.6, AL513523.3, ONECUT2, MIR589, ENSG00000198948, ENSG00000231310, FNBP4, RNU6-62P, ENSG00000265815, ENSG00000279446, ZNF558, PRSS29P, SPICE1, TNS1, ENSG00000229886,
EIF3E, ENSG00000235316, BZW1-AS1, CPAP, SSR2, SAP30L, C10orf67-AS1, LINC00846, PDCD6IP, RNU6ATAC7P, CDHR2, TMEM268, ACACB, CDH1, ENSG00000271335, AC051619.7, MYO15A, NEB, NOL7, SUSD1, LOC105370645, ARMS2, DPYSL3, AP005131.7, AL132765.2,
KRTAP21-1, NPTN-IT1, TRIM74, HSPE1, ENSG00000249031, ENSG00000279993, ENSG00000249283, ENSG00000272277, ENSG00000261439, CNRIP1, QARS1, AC016831.1, DDX19A-DT, ENSG00000219891, KYAT3, ENSG00000255568, STAT2, ENSG00000266802, RNU7-1, SLC38A9, RNU6-2, ENSG00000272647, TIMP1, SEC11A, AL136501.1,
RPL23AP52, AC005912.2, LOC124902076, ENSG00000249744, CROT, PGGT1B, AF111169.2, RPL31, MOCS2-DT, JADE1, GANC, FCER1G, RAD9A, LZTS1-AS1, RAB3GAP2, AC127002.2, ENSG00000242602, RPL31P17, CD109, INTS9, PSG11, PMS2P4, DSN1, UBA6, AC034102.3,
EFNB1, AC019118.1, TUBB8, RPL36AP1, LINC00943, ENSG00000236333, AC009097.4, LHFPL5, AC007728.3, HS3ST5, RPS13P8, HSPG2, DHX16, KLHL33, LRRC37A17P, AL451049.1, ENSG00000237682, EBAG9P1, EFHB, ACSL6-AS1, FBXW9, KCND2, ENSG00000234043, ENSG00000235822, LOC100289091,
SSUH2, DUTP3, AL365184.1, LOC442497, KLHDC4, AC061975.1, AC087164.1, DNMT3A, ENSG00000232887, MIR6874, SPAG4, CTRB1, WDR20, SH2B1, ENSG00000229704, DEPDC7, MIR596, AL513314.1, MYO7A, CNPY4, LYRM1, ZNF620, POLB, ENSG00000251775, AC008083.2,
ENSG00000227468, ENSG00000234062, RPS10P13, LINC00837, MIR1537, HDC, CNTN2, KRT86, LPL, ENSG00000261514, ENSG00000235020, ENSG00000270495, EPS8, RNU6-782P, CLMP, SMARCA1, RAI14, MTRR, ENSG00000259577, KRT77, DLK1, VPS18, ENSG00000264186, TRBV18, GPRACR
